Organism: Rattus norvegicus
Source: Rat Genome Database disease ontology annotations
Evidence codes: ISO sequence orthology

Genes annotated directly (1):
- Cntnap1 (contactin associated protein 1): ISO from OMIM; ISO from ClinVar PMID:25741868

Disease: congenital hypomyelinating neuropathy 3
A congenital hypomyelinating neuropathy characterized by polyhydramnios, severe hypotonia, profoundly impaired psychomotor development, severely decreased nerve conduction properties, hypomyelination, and cerebral and cerebellar atrophy that has material basis in homozygous or compound heterozygous mutation in the CNTNAP1 gene on chromosome 17q21. Contractures may also manifest.
Identifier: DOID:0070680
Synonyms: CHN3
Parent terms: is a autosomal recessive disease; is a congenital hypomyelinating neuropathy
